Organism: Homo sapiens
Source: GTRD 20.06 (part 2 of 2)
Method: at least one ChIP-seq meta-cluster of the factor in the promoter, -1000 to +100 bp from the transcription start site

Bound genes, continued:
SNX15 IQGAP2 DCLRE1A CEBPB-AS1 ENSG00000203709 RMDN1 ARMC7 MRPL9 COL16A1 ENSG00000260742 IPO13 ADORA2A PLAGL1 ENSG00000273249 FER1L6-AS1 RNA5SP457 ZSCAN2 CDH11 CENPS-CORT CTNNA2 ENSG00000279602 EIF3F POLG-DT AC104123.1 E2F5
ETAA1 MIR5188 PIK3CB RNF149 FASTKD5 BRI3BP STMP1 ENSG00000261427 PLEKHG5 ZBTB39 ARHGAP6 ENSG00000255136 SLC25A37 TRIM45 MPST CPNE1 SLC4A1AP POLM ABHD14A TOR1B KPNA4 DLX6 ENSG00000260493 UHRF2 C2CD5
RNU5D-1 ENSG00000279198 RNA5SP306 EOMES RBIS LINC01970 C1QL3 WDR74 NUMA1 RHEB USF1 ZEB2 HNRNPF CMTM7 MIR924HG ARID1A CMBL MAP3K6 INHA AEBP2 SLC1A3 ZNF521 ENSG00000265028 THOC2 CCNJL
ANXA5 PCCB GEMIN7 ENSG00000235944 ENSG00000250299 ENSG00000250264 RNU6-1 CDKN2B-AS1 GDNF RASGRF1 ENSG00000255432 MIR7974 ALG5 LINC02762 AC115102.1 ZSWIM7 EI24 MCM2 PRKAA2 EEF2 STN1 FBXL19 PALS1 LPCAT3 KATNB1
ZNHIT6 ZNF423 TMEM106B AL353732.1 HOMER3 ENSG00000271192 RACK1 AMPH CYTH1 SLCO5A1 RNA5SP480 DCAF17 ISYNA1 CENPC POPDC1 ENSG00000278993 SOX9 HDGFL2 ZER1 ENSG00000228839 RPL5 NBN ZNF721 GEMIN6 C8G
TTC5 DCTD ENSG00000283189 RNA5SP238 ADRB1 RPS14 RMP24 SCAMP2 CDKN2C DENND10 MYH9 TRIB3 NABP2 AFG2B FAM86C2P DENND6B MBTPS2 RNA5SP206 MT1X FGF12 METTL16 FANCG ARB2A HOOK2 SKOR1-AS1
LINC01703 ZNF33A TRIM41 FLVCR2 VAT1 DKK1 ITPKC MYOCD KIRREL1 CIZ1 TRHDE ENSG00000279840 LOC100996437 ASXL3 LDLR CDC37L1-DT PLPP4 ARPC3 ACSF3 MAPK6 SLC25A12 UBR5 PRMT5 CCNT1 KMT2A
PIGW LRRC8A HEXD SCARA5 AP001178.1 RAB30 RNA5SP290 RNA5SP68 H4C8 ATIC COX5A ENSG00000267986 INPP5B CPOX GPALPP1 BPHL MT2A ENSG00000245330 ZSCAN21 HACL1 TBC1D13 ENOX1 APOL2 VWA8-AS1 LMTK3
FCHSD2 GRID2 MIR2113HG TRAPPC14 GSDME GARS1 ADK NAA15 AC008543.5 ENSG00000272192 SGCB MIR4638 IDH3A RAD51D AMPD3 PNN AC145285.3 ATF6 NR2C2AP PRPSAP2 PRIM1 LOC101929408 RNASE11 ACTN1-DT ENSG00000271855
WDR12 EPHA5-AS1 RNA5SP260 KNL1 FSD1L RNA5SP187 RAN HSPA7 TST FBXO22 TBX6 NBPF3 ENSG00000232912 AL020997.2 RAB11A AMOTL1 ADGRL1-AS1 TMEM91 VGLL4 TMED5 FARSA AL109945.1 TAF1B SRP54 SMARCD1
SLC30A4 NUDT4 MARS1 PLSCR1 ENSG00000279656 ENSG00000179082 LOH12CR2 ESCO1 PRRT3 CNOT8 EXOSC3 LNPEP EEIG2 TRIL MTDH FAM222B APBA3 MAN1A2 SLC44A3-AS1 LRRC41 SNORA13 BMS1P4 AK5 TMEM41A TEX38
ERCC2 NCOA7 PSMG1 ATXN2L CBX5 LOC101927687 AGL POLR1H TJP3 SLC44A1 SLC19A2 FPGS RGS9 S1PR1 MIDEAS HLF ARID1B BATF3 PRICKLE1 GALNT4 MREG SFRP4 IPO7 MIB2 NEDD4L
RNA5SP363 ZSCAN26 PPIF KAT5 DNAJA3 COPS7B RGS2 SLC16A6 GULP1 AC118754.2 HCFC2 UTP11 CHCHD10 MAN2C1 CTNNA1-AS1 VCF2 PDS5A ATG4C PACRG CPE RAB37 DYNLRB1 ENSG00000260714 RNU6-254P USP22
PAX1 ENSG00000228791 RNA5SP131 ALG14 LZIC NSD2 AC015849.2 THAP3 SPEF2 CATSPERZ GRPEL2 STOML1 RAET1K TMEM69 XKR4-AS1 RBM15 ENSG00000245910 RDH13 RNA5SP338 PPP1R8 MALT1 ENSG00000280229 RRAGC WDFY1 APOLD1
RNA5SP359 RNA5SP387 CFAP418-AS1 ADGRA2 FALEC ENSG00000272980 C12orf76 ANKRD54 RAB35 DCBLD2 CBX6 LIMD1 DEF6 GON4L SCAND1 HAUS6 COL6A1 UXS1 CALD1 INTS10 TOP3B TACC1 FAM187A PTK7 POLA1
DENND4A TOMM20 PPP6R3 RNA5SP365 ME2 TIGD3 ZDHHC7 GSR MVB12A ENSG00000258465 YARS1 LINC02691 ENSG00000251604 FSCN1 DIS3L-AS1 RPS10-NUDT3 RNA5SP400 IZUMO4 PLA2G1B ENSG00000255921 ENSG00000181135 AC245014.1 TBC1D8-AS1 SDHAP1 ENSG00000258658
MAFG BID PPP1R26 NBR2 MAP2K5 SIRAL2 ELOA CALCOCO2 RARA ARL4A ENSG00000260101 PWWP3A ENSG00000266929 ISM1 LURAP1L-AS1 PTGER2 INTS2 CWC25 RHOF CILP ENSG00000261220 ARL5A SPTSSB GSTA4 C9orf43
UMPS SYCP2 KCND2 COL14A1 H3P7 KCNK10 NOL10 CLASP2 NDST1 EMC4 CHAF1B ENTPD7 RBM27 INTS1 PGAP4 RNA5SP52 RNA5SP48 HSF2BP CEP43 ADAM23 CHRM2 ENSG00000255254 CCN1 ZSWIM1 LETM2
DNAJC30 PSMD3 ADAM11 HOXD13 ACACA USH1G TNNT1 PIAS3 STX11 ATXN7L3B MIR1302-3 ANAPC1 ENSG00000227492 GRIN3B SPART CSRNP2 COMMD7 CPVL CCDC125 TMEM39B ENSG00000119812 HMGXB4 HS3ST1 RPL22P19 ENSG00000265179
MOB3B RGL2 RBM5 AC243585.2 ENSG00000280129 FSTL5 RNA5SP166 CHUK GGT7 EML6 GTF2I PITHD1 ADAR ECPAS CLOCK SYNE1 ENSG00000255093 FAM13C SERF2 MRPL1 SAR1B NLGN1 RNA5SP74 TRIM3 RBPMS
DIPK1A DLX1 BMP3 GLS SPOCK3 NSUN4 WDR11-DT ACTL6A RASD1 CD9 GK5 ENSG00000259685 SNHG20 RTF1 UBR3 RNF115 FAM171A1 H2AC15 FIS1 NEU1 ZNF791 GFAP NHSL2 SDHAP3 CDCA2
IDE PLS1 TRGV7 RPL3 ANKS1B RNA5SP403 CAAP1 RNA5SP393 ENSG00000279886 AL161421.1 ITPK1 RPS15 RNA5SP84 KIF14 AGFG1 R3HCC1 ENSG00000237004 KDM4A TIMM17A ZFPM2 RABEPK CCDC138 FGD4 PPM1F S100A2
ZBED3-AS1 LOC124900516 PAFAH2 MIR153-1 VIM MROH8 CCDC102A SS18L2 ENSG00000273015 CEP89 CAMLG JAG1 BNIP1 MRPS2 AAMDC ENSG00000260565 AC005224.1 AL592295.4 CYB561D1 KIF3C NHEJ1 BCAT2 RAB27A RNA5SP228 ACE
CDK4 RNA5SP514 TMEM117 ENSG00000260148 HACE1 CLDN1 TRIR AK3 RNU5F-1 ENSG00000262420 MKLN1 TMEM134 ENSG00000264300 ENSG00000280186 AL049874.3 BRINP1 MGAT5B PLPP6 DENND3 LATS1 AP3M2 C1QTNF6 CSE1L-DT PLA2G6 LRP12
LINC02901 AURKB MYCL-AS1 UCP2 RIF1 PRKCA CDC123 AL117332.1 SPHK1 AC103724.3 PIK3AP1 HDAC5 LYNX1 CAB39 IGF2BP1 PTDSS2 RESF1 STXBP5L TBC1D19 ENSG00000271335 RIMOC1 OBSL1 NDUFB2-AS1 VSIR CYRIB
DCPH1 TOMM6 FAM86GP APH1B DGAT1 C3orf38 KLHDC10 CD83 REV1 ATP1A3 DCLK3 PTMA LOC100130612 USP3 MTERF4 STX16-NPEPL1 NOL3 SGO2 SEMA3C SNX4 PSAT1 CRCP DNAJC1 VARS2 CRYL1
SACM1L AC090617.1 CTH AC133550.3 SDHAF4 RNF220 INTS5 DHDDS COXFA4 CCDC38 ZFP30 DNAAF19 MORN1 POLR3E H2AZ1 NIPBL KIAA1671 AL662791.1 U2SURP ENSG00000267185 COQ8A DGKA ABCC5-AS1 ENSG00000280022 ARFGEF2
ENSG00000233717 RNA5SP430 MARCHF10 RNA5SP263 CACNB3 RNA5SP22 FOXRED2 RNFT1 RHBDF1 RCBTB2 MAGI2-AS3 AP001267.2 CAPN1-AS1 MIR4515 ZNF641 SLC6A6 RNA5SP67 TEDC1 PAF1 ENSG00000272933 RNU6-481P RAB15 SLC25A17 TPP2 RNA5SP490
DBIL5P NNT SEPTIN5 DROSHA IFT38 ZNF70 FOXK2 SNUPN ACTR3 ENSG00000272679 EPS15 EAPP ACTB USP2-AS1 CCDC163 CYP51A1 ENSG00000257319 SCAMP1 SMURF2 UBE2Q2P13 CCNT2 DDX52 AGRN SNORA69 JKAMP
ZNF487 ZNF213-AS1 ENSG00000245904 USO1 RAB5IF NTN4 NXN ANTXR1 AK2 FADS1 DEK SP6 GINM1 RNA5SP291 AP3D1 POLR1HASP ZNF589 SMIM29 RNA5SP494 POLE3 HEY1 ENSG00000279423 AC138393.3 GUSB AL450344.3
KIFC2 SNORA14B DNAJB4 AL449423.1 CLDN16 FMC1-LUC7L2 MSRB1 CIAO3 RSBN1 IFT140 RERG DYNLL1 ENSG00000186184 ZSCAN16-AS1 ENSG00000004866 AL445490.1 MRPL33 ENSG00000232455 FBXW5 ULK2 PYGB HSD17B11 SERPINB8 SBNO1 AC008738.1
TNK2 NDUFB9 MTREX LRCH3 CAST RNA5SP341 NUDT15 EIF1AX CECR3 SSH2 MEMO1 USP49 GUCD1 BARHL1 HMGB1 FNBP4 AP002478.2 TAFA4 RAPH1 LGR5 PDZD9 TNS1 CNIH3 GTF3C2-AS2 RNA5SP331
CRTC3 NFAT5 ENSG00000280571 SYCE2 TGIF2-RAB5IF PTPRU ACOX1 DYRK4 RNA5SP500 DAPK2 DSTYK KITLG MICU2 PPARGC1B SEC31A UBIAD1 AFF4 VPS13D N4BP2 JMY TP53 SCAF11 MIR5787 BSDC1 TDP1
MISP3 SLC1A4 MRPL40 AC114730.1 AL139384.2 RNA5SP129 GLIDR LOC124901582 CPT2 ROCK1 ASL AHCYL2 ACTR1B ZNF827 ENSG00000254553 PMAIP1 YPEL2 TWSG1-DT FLT3LG RNA5SP155 ADAMTS20 MAP2K1 CUL1 KLHL27 LHX9
CDPF1 SCAND3-AS1 TDRKH-AS1 HBP1 TEX261 LOC127814295 FANCA SYNRG PTPRS MIR4512 SREBF1 GTPBP2 AC016383.1 BAZ2B CMC2 DYNC1I2 SPAST ENSG00000158169 LRP8 SRI SLC33A1 GIPC2 LOC105376588 IDH1 FRG1HP
NDUFS5 LMO4 NTAN1 PLXDC1 MYO6 SLC35A3 RNA5SP318 HHAT ELK3 JAK2 LRRC37B AC044849.1 JMJD1C UCK2 EYA1 CSK GBA1LP ARSG LTBP4 HROB MAP2 NIBAN2 SEC24A MCC FN3K
TNFRSF19 SORL1 MBD6 PLOD1 TMEM242 ENSG00000200890 LINC00629 TLCD1 ICMT-DT CCDC88C-DT FKBP10 RRP1 NDRG2 MBOAT7 TSEN54 ENSG00000268186 RNA5SP299 GPX4 C11orf24 GMPPB ENSG00000272556 AC010319.5 DDAH2 CTPS1 SEPTIN2
EMC3 KTN1-AS1 UPP2 EXOG MPHOSPH9 IGDCC4 SEC13 MAPK6-DT RNA5SP298 PRELID3A MPLKIP ENSG00000225506 LSM5 PPRC1 CSRNP1 CD300LG SLC31A1 LINC00933 RANBP6 ARHGEF2-AS2 RNA5SP302 SLC12A2-DT TGFBR3 AC027644.3 ENSG00000225938
RUVBL2 AC020765.2 THBS3 ENSG00000254192 AC092944.1 HAS3 ARHGAP27 PCF11 CSPP1 SLC61A1 STK4 VPS45 CETN3-AS1 TMEM121 ENSG00000249216 NDFIP1 MAPT GPHN GSTM2 PSMF1 PRMT9 FAM43A TLX1NB PAMR1 HAPSTR1
AC016405.2 LRIG2 LINC00921 FOSB FRG1-DT HIBCH RNA5SP352 COQ10A ACBD5 LENG8-AS1 C18orf54 WLS MTLN SLC25A48 CTNNB1 RFFL SPRYD4 ENSG00000283635 CCNY AC116036.2 BEND6 MED25 LOC400622 NGFR CEP78
POP7 PIGX SEMA3B DEGS1 RN7SL832P MRPL34 COPB2 SGMS1 RNA5SP482 RNA5SP530 EOGT CPNE8 CYP4V2 GRAMD1A GPD2 CIRBP FOXK1 MRPL38 SP9 ZNF202 RNA5SP350 RNA5SP276 STAT6 SPPL3 TEFM
ENSG00000261514 MIR4727 VCL UBALD2 VAMP4 AMFR PDE2A CYB5B MAPK1IP1L C2orf69 RNA5SP463 ATP6V1G2 RNA5SP124 CASZ1 SMIM26 ENSG00000180385 ADRA2A SHANK2 ALPL ZFYVE21 AMZ2P1 HCN1 RNA5SP399 KCTD9 AC005746.1
DYNC1LI2 ZNF45 NME9 ENSG00000223813 PHYHIPL MED13 LSM2 HILPDA NRP2 NRAV RPS12 PURA SCAND3 MIR5696 MAP1LC3B ATG10 PARP1 DOC2A ENSG00000271099 ICMT MINDY1 PRKCQ-AS1 ARHGDIA MCRIP2 BFSP1
RANBP1 FAM174B KCTD18 AQP6 ADAMTS7 SNAP47 INTS8 PIR EXD3 EGLN3 PDE4C TRPC3 RHOG GART PDLIM1 VPS4A TRAF4 ENSG00000272762 MBOAT2 ABHD14B CAND2 ASNS SHMT1 ZNF555 ZMYND8
ARVCF ELL LOC105371083 ENSG00000212978 RHOBTB3 ZNF165 LINC02018 AC125613.1 ENSG00000260057 ANO3 PSMD2 RN7SL1 TECR BIRC5 DCTN6-DT NAXE RILP ZSCAN25 ABCD2 NAALADL2 ENSG00000269961 FAM32A CHAMP1 KLHDC2 SLU7
LDB2 PHGDH RPN2 ZC3HC1 ATP6V0A2 ENSG00000277444 LHB SLC44A3 FAS L3MBTL2 EIF4A3 TET2 ZNF20 PAQR9 SRSF3 SLC60A2-DT EBPL TTC14-DT PARL GPRIN1 DYNLT2B SEMA5B ING5 QKI FBRSL1
ENSG00000237298 ENSG00000272921 ACTN4 NCBP3 RNA5SP486 ZNF503-AS2 PYCR1 LTBP3 ENSG00000280671 MFSD11 ENSG00000265342 ITPR1-DT SNAP25-AS1 RPS3A KIF26B MARCHF5 HMGCR DDX41 UPF1 SAMD15 MRPS31 NDUFA6-DT CCDC57 ZDHHC17 DNASE2
RPL36 KAZN PDCD6 SUGT1P4-STRA6LP MAP3K4 ENSG00000197536 ELAPOR2 CFAP74 PCLAF ENSG00000271040 PGLS-DT UBA52 SVOP KPNB1-DT SMNDC1 ELF2 AL021878.2 CAPRIN1 TMPPE NIPSNAP2 SH2B1 ENSG00000232185 KCTD13 ABCA5 SIL1
FDPS ZNF263 CLVS2 ANXA7 C14orf93 CATSPERG CCT5 ARRDC2 PLEKHJ1 GRK3 BHLHE41 TBC1D8 KCNJ2-AS1 CTSB ENSG00000279123 GNG2 HEATR3 AKNAD1 THUMPD3 TERF2 GYS1 RNA5SP428 HNRNPLL DCDC1 LSG1
ELF4 RPL19 KLF4 HADH SEZ6 MAPK8IP3 LRRC3B EEF1AKMT2 AL139099.4 MAGEF1 KCNJ4 PCGF2 CDKL4 FRMD4A ENSG00000248235 RNA5SP445 SRGAP1 ENSG00000255864 GTF2A2 TMEM160 FLRT2 ENSG00000280717 HNRNPM RIOX2 MIR3613
THOC7 COMT MAPKAPK5-AS1 B4GAT1-DT ENSG00000259171 PTEN RMND1 UBE2Q1 RNVU1-26 YWHAE NSRP1 MORC3 CENPS RNA5SP95 RFX2 ENSG00000245750 MLST8 SLC35B1 ADAMTSL4 ENSG00000258881 MAP3K15 MAPK9 CALM2 RPTOR FRS2
DNAAF4-CCPG1 CGRRF1 ZCCHC2 HBEGF B4GALNT1 EML1 CXXC5 TRMT61A ROBO1 RNA5SP30 SNX21 VAV3 POFUT3 SAP30L PPOX ECE2 AC107373.2 PIK3IP1 ENSG00000277602 MZT2B MRPL39 RNF157 AGK-DT TFAM GPR85
STARD6 PPIE BCL2L13 AC023115.1 SAMD8 ZBTB7B ENSG00000282870 CNTD1 DTNB RNA5SP358 TNFAIP8 QPCTL RNA5SP69 ZNF700 ENSG00000142539 LINC02078 ACOT11 RFC1 MIGA2 PRCP RIOX1 ENSG00000279708 RRP1B CISD3 ATRNL1
SNW1 CCT6B DACT3-AS1 INAVA AC009720.1 SLC48A1 ENSG00000229766 ENSG00000188185 CRLS1 SCHIP1 ENSG00000267110 INO80B-WBP1 TMC7 POPDC1-AS1 TIMM22 GPR162 ANK3 PCM1 PDXK HERC6 WDR37 ARHGAP45 AC112236.2 EMC6 PAG1
PEX19 ENSG00000235924 GRIA2 CMC1 STX12 SEC23A-AS1 SLC12A9-AS1 AC009570.1 LINC02372 THBS4-AS1 LOC124900275 ENSG00000264659 ALG13 PRKRA TIGD2 PEX14 CDH24 SLC6A12-AS1 NCOA4 AADAT TGS1 PTGES3 SRXN1 STOML2 AJUBA
PBK COQ10B MKI67 TRCR1 SNORD1B DHX30 ENSG00000248127 FAM219B ENSG00000260213 LPIN3 MFSD12 TAF2 NUP85 HGSNAT EPC2 CEBPA-DT DDX46 ASB8 AC078802.1 PLXNA2 TMEM132A NR1H2 OSBPL11 RAB12 ARHGAP4
H2BC15 S100A11 LAPTM4B CTDSP2 ENSG00000267140 MIR22HG ATP5MC2 ATP5MC1 RELB COL4A2 ADNP RNU5B-1 SRRM1 LINC02724 BRAP NDUFAF1 EPM2A-DT SLC9A7 UBE2K SLC38A3 CELF4 RPL18A TSPAN4 TOX-DT LINC02609
ANKRD44 PALLD PIWIL4 FKTN SDK1 AL139412.1 AL049597.2 EIF4E2 MAD2L1BP CSGALNACT1 OSR2 LINC03235 DYRK3 MTOR PPIL3 FXR2 ARHGEF19 DLX3 MCL1 SRP9 SARAF AC090826.2 FERMT2 FLVCR1 AC127002.2
FGGY MIR7-3 RNA5SP202 RUFY3 THRA SNAP91 DR1 GPBP1 RNA5SP194 MAGI1 MOB1A KCNJ5-AS1 ENSG00000260170 CAPN5 LHPP ENSG00000224032 SF3A2 FBXO9 DAGLB GUCY1A1 RARB AD000671.3 ENSG00000249330 NPLOC4 PIH1D1
ENSG00000274605 RUNX1T1 HYAL2 SH3GLB2 RPL21P25 RNA5SP46 P3H2 RNA5SP233 LAMA5 LINC00853 CHMP7 ENSG00000223398 TMX2-CTNND1 ENSG00000254732 TYW1B STAP2 SBNO2 ADAM15 MOK VILL TMX2 CPT1C ARF5 KRTCAP2 PALM3
ZC3H6 SCAMP5 TLE6 RMRP ATP5MJ NBPF25P CDC37L1 RNA5SP469 ZNF704 TOX MAP1B ENSG00000225386 CWC27 PRRT4 FGF14-AS2 SLC39A8 ENSG00000270419 ANGEL2 PPP1R3E MPDZ CNGA1 ZNF566 AC097358.2 TRPC1 CRYZ
SPRYD7 GNAI2 ARHGEF1 IDI1 UIMC1 ENSG00000226200 KLHL5 FXR1 OSBPL1A ZNF562 ITPR1 ZXDC CAMK2N2 CASP6 ENSG00000271443 LPCAT4 ITSN2 VPS72 ENSG00000264187 ENSG00000198948 ZNF764 IGSF9 PIGS STARD3 DHX15
CENPW NCBP2AS2 RHOBTB2-AS1 ENSG00000280331 G2E3 ST13 PKN2 GREM2 ENSG00000223745 FBXO7 CCNI ENSG00000228721 LCMT1-AS1 DNAAF4 DDX47 FST AGK PDPK1 PACSIN2 FKBP8 CTDSPL2 MTHFD1 RAB35-AS1 RNF19A MRPL44
LOC100507053 ENSG00000273184 LTO1 CTNNBIP1 VARS1 TMEM259 EXOSC8 PCDH10-DT PCYOX1 LMBRD1 GCLM RNF43 ZNF583 TAB2 CCDC63 SPAG1 NUDT5 MIR9-3HG ENSG00000232022 ZBED8 CYB5R3 NYAP1 SMU1 APOO LINC01549
CDH10 DAAM2 FIBP PDCD2L GUCY1B1 RPS6 RNA5SP252 PUS7L ENSG00000271119 KIFC1 AC005523.1 SAMD10 ZFP37 RPH3AL POLR1B CDK3 CD274 PKIG TRIM46 OAZ3 RBSN SLC67A2 VPS28 CREG1 SUPT3H
FKRP AC007991.3 ZNF449 GPR161 RPSAP31 GRM2 AF129408.1 C19orf25 DHPS WDR54 M6PR NOXA1 ZNF839 THBS3-AS1 SMIM5 DNAAF2 TBX4 HEATR6 HDHD5-AS1 PTPRK ZFAND5 NBPF15 CCDC40 AP1AR ESS2
RNA5SP167 KAT6A FZR1 LOC105376892 DHFR2 ENSG00000267239 DPYD ENSG00000283580 IAH1 IKZF2 RNA5SP183 PDE3A SVEP1 SYNJ2BP ODF2 PPP4R3B TMEM138 PECR ATG101 BASP1 MYNN GIPR ASAP2 TBC1D9 ENSG00000200649
RNA5SP149 MZT2A UBAC2 ADRB3 LAMC1 LASP1 RRN3 E4F1 ATOSB RINT1 AC021188.1 LINC01336 RAB33B BBS1 TRMU CFAP54 MTX1 ENSG00000266824 LRIG1 TNIK SMG1P3 BRAT1 FRMD6 CASP7 MRPL15
TENT2 LBR RRN3P1 ALX1 SELENOW RPL6 ENSG00000273472 SLC1A5 CITED1 ADPRS TIFA COA7 SLC35E3 BAHCC1 GRIN3A MTFMT THOC5 RPS11 RNA5SP477 ENSG00000267261 WASF2 CNN3 TMEM33 NPR1 MFSD2A
ENSG00000238224 SSH1 TUBA4A SYNM SLC12A2 MRPS24 NR3C1 CRKL IRAK4 SFMBT1 RILPL1 SEC24D TMEM183A GDF15 NIPA2 PLAC8 SMIM12 SPC24 ITGB8-AS1 PSMG2 POC5 DNAJB13 INTS15 UBE2H SYNGAP1
RBM48 STXBP1 ANAPC5 TRIM33 FBXO21 LACTB2-AS1 FCGRT NMT2 GFRA1 PRR16 OGDHL OLFM2 HTD2 ADAM17 PARPBP TAF15 FHIP2B BLOC1S6 IRF2 ENSG00000273129 LINC01569 PHETA1 PDLIM5 KCNJ2 TMPO-AS1
SYT6 BICDL1 CRAMP1 BCYRN1 PBX1 NFATC2IP EIF4B RNF180 AC130343.2 RNA5SP93 ANKRD40 SATB2 WDR76 METTL8 FANCI COLQ NELL2 SMPD4BP CNTNAP2 PIGK ATP5MF-PTCD1 SLC2A1 ANKRD13C ALPK2 TRIM65
RAB3D AP3S2 TSEN15 MPC1 PPP3CB COBLL1 AC079834.2 NDUFC2 ENSG00000256966 GALNT6 FZD9 ENSG00000247735 DMC1 ITGA9 POLR2H TMED8 SPTBN1 ENSG00000201931 PRXL2C FUT8 AP001363.2 DHODH NRF1 CCDC183 GGACT
FAM181B THYN1 TLE4 LOC105377672 VIM-AS1 MITD1 HERC3 DST ARG2 LOC105372165 TSSK3 RN7SL371P RNA5SP242 RNU6-7 BLTP3B NCBP2 ZFP82 L3MBTL3 BMS1P4-AGAP5 RNU6ATAC SPATS2 CLTA KCNJ3 AC010198.1 KANSL2
AC079610.1 ZNF408 USP7 ZNF24 CCDC107 SDC1 RPAP2 DLGAP3 MIEF2 TCEA1 RUFY1 AC007834.1 AFTPH SPTBN2 ARL10 RSF1 ZFYVE9 HEBP2 PRKCQ USP47 LINC02453 PARP16 PPP4R3B-DT ITPRIP LINC01547
RNASEH1 LOC105369167 ARMCX5-GPRASP2 KLHL20 ENSG00000268784 STAG1 ENSG00000256950 TUT1 VWCE SNRPD2 FHL2 FAM86DP EFHD1 PARD6G SNHG3 RGS3 ZNF213 XRCC3 RRAGC-DT CABYR ENSG00000272057 AP001046.1 CHSY3 PICART1 CYP20A1
PLEKHG1 LOC105371062 BTD CCDC136 FBXO6 CDC20 ENSG00000244513 FAM131B-AS2 KDM4B SNRPE FZD1 ENSG00000271538 EGR1 ZHX1-C8orf76 ENSG00000277324 ITGAD SNORD54 SCRN2 PRRT3-AS1 THRB UBA2 AC142472.1 AC087741.2 CHGA RNA5SP349
ENSG00000273269 PSMG3-AS1 PCDH7 RPP14 RNA5SP191 INKA2-AS1 AC004825.2 FBXO17 SNORD26 ENSG00000260249 CFAP36 MEX3C SH3BGRL3 ZFTRAF1 ABL1 CDC27 CBLL1 ARHGEF12 ENSG00000260669 MLLT6 KCTD5 SIPA1L3 FAM78B RO60 ASIC4
RAB20 CHST3 MUC1 TCF7L1 AUNIP SHLD1 ENSG00000270344 CT62 ENSG00000225979 CCNF CELF1 SLC41A2 AC231533.1 KHK MTHFR IL6R PCID2 GCHFR NID2 SOX9-AS1 ENSG00000267416 AQP4 RGS10 VHL PRMT5-DT
TMEM35B SRA1 ENSG00000267334 PIGB LOC124903037 RAB18 MAP3K8 AC242426.2 CAMK1D ERCC6L2-AS1 SIPA1L1 PMS2P4 RNF11 DRAM1 SLC25A38 MTERF1 ENSG00000234571 GRASLND IMP3 PPP1R37 FASTKD4 RALGPS1 SIDT1 IPO4 NAE1
SNORD93 CCDC83 SORD FABP5P3 NUP133 ENSG00000249593 NAA20 VPS25 CTNNAL1 FAM131A RBMS1 BCL2L1 HJV IL15 KLHL11 CTC1 NQO1 NR4A2 ABI1 RNA5SP245 AGAP2-AS1 ENSG00000257252 AFF1 ITGB3 EPHB1
RNA5SP273 AC011445.2 LINC01990 TEN1-CDK3 ITGA4 HDHD3 MIR6815 ZNRF1 MFHAS1 POLD1 MAST2 TMEM181 NUP50 ENSG00000255292 SNX33 ENSG00000264538 CDK20 SENP6 NPR3 TANGO6 ACSS2 RNA5SP85 GPLD1 CREBL2 OSBPL6
SELENOH TEKT2 ADARB2 AJ003147.2 HECTD1 ZNF771 WNT2B TCAIM RNA5SP151 G6PC3 XPNPEP1 EXOC3L4 ENSG00000257135 LURAP1L LAP3 PIK3R1 SNORD104 SRGAP3 EZH1 AC051619.7 GAS1RR TRAM2-AS1 ENSG00000227036 PDGFRA MYRF
FAM193A TRIM8 HM13-AS1 ENSG00000259235 BORCS8 SNORA50C LSM11 PKN3 Y_RNA PXMP2 PPA2 ENSG00000237453 VANGL2 ZDHHC6 FOXN3 RIPOR2 ATAD2B PDZD7 EFNA4 GRK3-AS1 AP1S3 RNA5SP308 ZNF280D ARHGEF3 ABCB10
GRIA4 SPRY4 GINS3 AC015795.1 HIST1H3B HDHD5 CEP19 RNA5SP325 RNA5SP24 PTPN21 PLEKHH3 RFX1 TMEM258 C8orf34 NABP1 EIF2D SNX7 SLMAP ENSG00000186369 ST6GALNAC6 PSMB6 MAST4 TTI2 ASXL2 CD8A
RNA5SP495 DUSP10 EEF1AKMT1 SUPV3L1 PRKAR2B AL359397.1 SEPTIN4-AS1 SLC40A1 GLDC NGLY1 PPP2R2A TTC19 CDIPTOSP NUP37 PIGU MIR3178 KMT5A SEC63 MROH5 DPF1 MEA1 LAMTOR4 GSTO1 AC100793.2 AP001267.1
RNA5SP150 PRKN RAG1 HIPK3 COL9A2 AIMP2 SHD Z99572.1 CPT1A AHNAK SNHG1 EPHA7 ERMP1 NPAS3 ACADSB CNPPD1 CDK11B KMT2C MED30 POLN SNORD38A SYT11 ANG TMA16 IKZF5
ILDR2 LOC124900217 SLC1A1 USP42 ZNF391 SRSF1 SLC16A14 CSE1L CLIC4 GTPBP3 JAKMIP1-DT YDJC AL136115.2 RPL26 CA13 ENSG00000250622 PES1 TM4SF19-AS1 NTMT1 TLX1 ALX4 CADM2 ZNF639 CPSF3 ENSG00000259060
HYOU1 IGFBP3 EBF2 PLEKHG2 MRPL30 MIR4521 SYPL2 MLLT1 ENSG00000233396 LOC105370947 TECPR2 AF106564.1 MRPL17 KCND1 PTCD1 RAB26 SLC30A6 GABBR2 CHL1 ADRM1 NIF3L1 SAMD4B PDE4A HAX1 DDIT4
TAF12 SNRNP35 KCTD2 TAMM41 KPNB1 MTA3 WIPI2 RDH10 HAVCR2 LARS2 LRIG2-DT PABPC1 WNT5A-AS1 ENSG00000258539 LINC01679 NCALD PPID AC017100.1 ABCC1 NOTUM MTSS1 TPM3 C2orf15 ENSG00000259363 LOC105370921
DYM HYKK PDE5A ALCAM VIRMA-DT ENSG00000254348 CPEB3 YY1AP1 ENSG00000260526 NAF1 VPS18 SLIRP LOC105370532 ELF1 MIEN1 ENTPD6 PRRG2 VPS33A SCAMP4 FHL1P1 TAGLN3 AC093152.1 ENSG00000215838 RN7SL473P GRSF1
EFEMP2 SON RHOT1 CCDC88C AC012508.2 PSPC1 ZNF561-AS1 ZSCAN12 NDRG4 NMNAT3 RNF113A B4GALT4 ENSG00000271741 ARPC5 ZNF107 CAPRIN2 NME2 GORAB DHCR24 NENF PCDH8 CDIPT RNA5SP178 RAD9B CRBN
MSL2 NCEH1 KTN1 ANKS1A HOXD8 ENSG00000251537 ENSG00000272172 SPATA20 TCP11L2 SCARNA16 C1QL4 ENSG00000259132 PPIH ENSG00000199523 ITM2B NT5C SF3B3 MDN1 SOWAHC ENSG00000254010 AACS TSLIG3B ENSG00000256632 ENSG00000224277 XRN1
GM2A TRIP4 CNOT12 HEATR1 RNA5SP335 DPY19L1 ZMYM6 METTL3 COG1 LINC00324 OLMALINC ATP5IF1 RNA5SP73 STK32B TIMCC ENSG00000267905 TMEM51 GRID1 SERTAD1 SGSM3 AC012358.3 SLC27A4 RNA5SP323 ROCK1P1 LHFPL4
CFL2 SH3BGRL2 SLC39A3 LCMT1 DPP9 MTR HMCN1 PIMREG MCM7 METAP1 ENSG00000259251 ISLR2 AC242426.3 ATF7-NPFF FRAT2 MIA3 RNA5SP332 PPARD FLVCR1-DT PRMT3 PSMD11 RNA5SP37 ESYT1 ENSG00000204709 LRRC78P
ATF6-DT ENSG00000253535 ELMO1 MIR4999 MATR3 NEDD4 LSM14B MEAF6 GOLIM4 ENSG00000228015 CDC25C NOL4 CSKMT FRMD6-AS1 VTRNA1-1 PTPN18 STX1A LRRC37A5P CDKN3 LPGAT1 ENGASE LOC124904154 ITPRIPL2 FAABTP AC110285.5
HNRNPK CBX8 LETMD1 MYL6B OPTN HEMK2 ENSG00000230530 CHRNA5 STX18 RNY3 PCBP2 SNAP25 STK17A PDCL WDR11 SPTB MAN2A2 TPK1 GBA1 IRF2-DT TMEM38B LOC101929566 SAMD14 MXD1 RPS10
GNA13 SH3BP5L ROM1 Z97653.1 RNA5SP152 PIANP ARHGEF10 DHX58 AURKAIP1 NFKBID P4HA1 GPR63 UNC13D CHD1L RUSC2 TM7SF3 RCC1 DRG2 PITPNC1 CATSPERD LINC01508 MBL1P SNRNP25 AL162591.2 ANO6
RNA5SP250 LRRC71 THAP1 RPL32P30 RNASEH2B CNPY3 CFAP96 MDM2 GDF5 RNU2-17P PAM DNAH6 ZNF114 RBBP5 TRIOBP ENSG00000259475 IQSEC1 ATP23 ZNF491 BAIAP2 RELCH ENSG00000183308 FNDC5 ESR2 MAGT1
DNM1 CLGN AGBL5-AS1 FGF10 ITGB1BP1 ENSG00000270775 HS6ST3 ERP29 PDCL3 STK4-DT VTN ENSG00000224321 DIMT1 VPS51 PELO-AS1 ASS1 HS3ST3B1 MRPS27 INSYN2B C17orf58 PRR5L GPR17 CCM2 ZNF713 TDRKH
SLC25A35 DPF2 ARNT STX18-AS1 MXI1 TPX2 EPN2 BTBD6 PRPF8 METTL25B CEP112 HMGN4 AL442128.2 ATP1B3 KIAA0513 WDR36 PHYHD1 HDLBP ZBTB33 AKAP8L XRCC1 ARID5B PLK4 ZNF786 ESPN
CCDC32 RNA5SP528 CRYBG3 RNA5SP489 WDR43 RNA5SP435 SLC39A14 CRACD CNNM4 PRORSD1P CCDC88A CLPSL2 ZSCAN20 AC027031.2 RNA5SP255 MARK4 HPS6 MIR1915HG FOXM1 PLA2G15 SPP1 RBM12B-DT ZNF572 TTC14 ENSG00000269139
RUSC1-AS1 SNRPD3 PDLIM2 KRABD5 AC005332.4 CEBPA GPSM2 MAST1 TOP6BL H2AC25 PDF RNA5SP160 PLBD2 PRUNE1 SUPT7L PTGES SLC3A2 ANKRD18B ENSG00000259215 OTUD7B ABR PCBP4 NEK7 HEXB PPIA
CDH18 CH25H NOL11 RNA5SP130 LINC03016 GTF2H4 ENSG00000225173 KDM1A FBXO46 ENSG00000262920 ENSG00000272662 ST8SIA1 RPS9 PHB1 ULBP3 GJC1 KRT8P12 UBE2E2-DT GTF2H3 NRXN2 GAB1 KANSL1-AS1 COX16 RNF138 ATP5MG
NUCB2 RBM17 CTSF ENSG00000258186 ALDOA HERC5 BDNF METTL21A CT66 RPS27L DLL3 DAB2IP NEMF C2orf42 TMEM248 PCNA RBBP4 RNA5SP123 RNA5SP190 QPRT IFT56 LOC124904411 VTA1 LINC02722 SGTB
SMCO4 AC010271.2 SNHG33 NBPF1 SMIM13 ALDH1A3 ENSG00000267751 GALNT14 AL356310.1 HDGFL3 CFAP418 PDHB SH3D19 FLCN TNFRSF12A MIR1253 ENSG00000275630 TSHZ2 KCNK12 GABRA1 UNC5B TACO1 COPG1 AL358472.4 ORC2
TSPAN2 C1orf56 MIR7-3HG TXNRD1 CFAP251 USP2 KCTD1 TCF3 MIR6781 AC015726.2 PDK3 TXNDC15 SLC35A1 SMAD3 MAPK10 PPP1R13B SPOP PCNX1 UCHL5 AL137856.1 SURF6 GALT MIR1915 ZFP2 PDE7A
USP3-AS1 CDK11A TGFB1 ENSG00000280187 RNA5SP319 SERBP1 ACO1 NFE2L2 TCF7L2 AL031665.2 SCFD1 DNAH7 AC007223.1 ENSG00000100101 CENPH TLK2 RPS6KC1 GLUD1 LOC100421116 RPAP1 TBC1D20 ENSG00000064489 ITGA10 KDELR1 PLEKHA8

Factor: GTF3C5 (general transcription factor IIIC subunit 5)
